FOS (Fos proto-oncogene, AP-1 transcription factor subunit) (part 7 of 9)
Homo sapiens, GTRD 20.06

Method: at least one ChIP-seq meta-cluster of the factor in the promoter, -1000 to +100 bp from the transcription start site

Bound genes, continued:
MIR4314, MIR4324, MIR4328, MIR4420, MIR4422HG, MIR4424, MIR4425, MIR4428, MIR4434, MIR4435-1, MIR4435-2, MIR4435-2HG, MIR4437, MIR4439, MIR4440, MIR4449, MIR4453HG, MIR4458HG, MIR4466, MIR4470, MIR4471, MIR4479, MIR4482, MIR4483, MIR4491,
MIR4492, MIR449C, MIR4500, MIR4503, MIR4505, MIR4507, MIR4510, MIR4512, MIR4514, MIR4515, MIR451B, MIR4521, MIR4522, MIR4525, MIR4526, MIR4529, MIR4530, MIR4531, MIR4533, MIR4536-1, MIR4538, MIR4634, MIR4637, MIR4638, MIR4642,
MIR4643, MIR4645, MIR4653, MIR4656, MIR4661, MIR4664, MIR4665, MIR4672, MIR4674, MIR4676, MIR4693, MIR4694, MIR4695, MIR4699, MIR4710, MIR4715, MIR4716, MIR4726, MIR4727, MIR4728, MIR4729, MIR4733, MIR4734, MIR4740, MIR4743,
MIR4753, MIR4754, MIR4757, MIR4766, MIR4769, MIR4780, MIR4787, MIR4795, MIR4799, MIR4802, MIR485, MIR4999, MIR502, MIR505, MIR5087, MIR5088, MIR5091, MIR5093, MIR5188, MIR5189, MIR5191, MIR5194, MIR5197, MIR520B, MIR520E,
MIR521-1, MIR532, MIR545, MIR548AJ1, MIR548AL, MIR548AP, MIR548AW, MIR548C, MIR548H1, MIR548H2, MIR548H3, MIR548H4, MIR548M, MIR548U, MIR548X2, MIR548Z, MIR549A, MIR550B1, MIR556, MIR5588, MIR5683, MIR5684, MIR5689HG, MIR5690, MIR5692C1,
MIR5695, MIR5696, MIR5700, MIR5707, MIR572, MIR574, MIR575, MIR5787, MIR580, MIR581, MIR583, MIR583HG, MIR584, MIR585, MIR587, MIR6071, MIR6080, MIR6081, MIR6089, MIR609, MIR6124, MIR6133, MIR615, MIR623, MIR626,
MIR633, MIR638, MIR641, MIR6508, MIR6509, MIR651, MIR6512, MIR655, MIR661, MIR668, MIR6719, MIR6731, MIR6737, MIR6746, MIR6775, MIR6780B, MIR6781, MIR6782, MIR6790, MIR6798, MIR6799, MIR6801, MIR6806, MIR6811, MIR6815,
MIR6816, MIR6821, MIR6829, MIR6832, MIR6853, MIR6855, MIR6856, MIR6860, MIR6864, MIR6876, MIR6892, MIR7-3, MIR7-3HG, MIR7159, MIR759, MIR760, MIR762, MIR770, MIR7845, MIR7849, MIR7854, MIR7973-1, MIR7974, MIR7976, MIR7978,
MIR8059, MIR8062, MIR8073, MIR8074, MIR8079, MIR8082, MIR9-1HG, MIR9-3HG, MIR93, MIR933, MIR942, MIR99AHG, MIRLET7A1, MIRLET7A1HG, MIRLET7A2, MIRLET7F1, MIRLET7G, MIRLET7I, MIRLET7IHG, MIS12, MIS18A, MIS18BP1, MISO1, MISP3, MITD1,
MITF, MIX23, MKI67, MKKS, MKLN1, MKNK1, MKNK2, MKRN1, MKRN2, MKRN2OS, MKRN3, MKS1, MKX, MLANA, MLC1, MLEC, MLECP1, MLF1, MLF1-DT, MLF2, MLH1, MLH3, MLKL, MLLT1, MLLT10,
MLLT10P2, MLLT6, MLPH, MLST8, MLX, MLXIP, MLYCD, MMAB, MMACHC, MMADHC, MMADHC-DT, MMD, MME, MMP1, MMP10, MMP11, MMP12, MMP13, MMP14, MMP15, MMP16, MMP17, MMP19, MMP2, MMP24OS,
MMP25, MMP26, MMP3, MMP7, MMP9, MMRN1, MMRN2, MMS19, MMS22L, MMUT, MNAT1, MND1, MNMIP1, MNS1, MNT, MNX1, MOB1A, MOB1B, MOB2, MOB3A, MOB3B, MOB3C, MOB4, MOCS1, MOCS2,
MOCS2-DT, MOCS3, MOK, MON1A, MON1B, MON2, MORC2, MORC3, MORC4, MORF4L1, MORF4L1P4, MORF4L2, MORN1, MORN2, MORN3, MORN4, MOSPD1, MOSPD2, MOSPD3, MOV10, MOV10L1, MPC1, MPC1L, MPC2, MPDU1,
MPDU1-AS1, MPDZ, MPG, MPHOSPH10, MPHOSPH6, MPHOSPH8, MPHOSPH9, MPI, MPIG6B, MPLKIP, MPND, MPO, MPP1, MPP2, MPP3, MPP4, MPP7, MPPE1, MPRIP, MPST, MPV17, MPV17L, MPV17L2, MPV17L2P1, MPZ,
MPZL1, MPZL2, MPZL3, MR1, MRAS, MRC2, MRE11, MREG, MRFAP1, MRFAP1L1, MRFAP1L2, MRGBP, MRGPRD, MRGPRF, MRGPRG-AS1, MRGPRX3, MRGPRX4, MRI1, MRM1, MRM2, MRM3, MRNIP, MRNIP-DT, MRO, MROH1,
MROH2A, MROH2B, MROH6, MROH8, MRPL1, MRPL10, MRPL11, MRPL12, MRPL13, MRPL14, MRPL15, MRPL16, MRPL17, MRPL18, MRPL19, MRPL2, MRPL20, MRPL20-AS1, MRPL21, MRPL22, MRPL24, MRPL27, MRPL28, MRPL3, MRPL30,
MRPL32, MRPL34, MRPL35, MRPL36, MRPL37, MRPL38, MRPL39, MRPL4, MRPL40, MRPL42, MRPL43, MRPL44, MRPL45, MRPL46, MRPL47, MRPL48, MRPL49, MRPL50, MRPL51, MRPL52, MRPL53, MRPL54, MRPL55, MRPL57, MRPL58,
MRPL9, MRPS10, MRPS10P1, MRPS11, MRPS12, MRPS14, MRPS15, MRPS16, MRPS17, MRPS18A, MRPS18B, MRPS18C, MRPS2, MRPS21, MRPS21P8, MRPS22, MRPS23, MRPS24, MRPS25, MRPS26, MRPS27, MRPS28, MRPS30, MRPS30-DT, MRPS31,
MRPS31P5, MRPS33, MRPS34, MRPS35, MRPS5, MRPS6, MRPS7, MRPS9, MRPS9-AS1, MRRF, MRS2, MRTFA, MRTFB, MRTO4, MS4A14, MS4A3, MS4A4E, MS4A5, MS4A6A, MS4A6E, MS4A7, MSANTD1, MSANTD2, MSANTD2-AS1, MSANTD3,
MSANTD4, MSC, MSC-AS1, MSGN1, MSH2, MSH3, MSH5, MSH5-SAPCD1, MSH6, MSI2, MSL1, MSL2, MSL3, MSL3P1, MSLN, MSLNL, MSMO1, MSMP, MSN, MSR1, MSRA, MSRB1, MSRB2, MSRB3, MST1,
MST1L, MSTO1, MSX1, MT-ATP6, MT-ATP8, MT-CO1, MT-CO3, MT-CYB, MT-ND1, MT-ND2, MT-ND3, MT-ND4, MT-ND4L, MT-ND5, MT-ND6, MT-RNR1, MT-RNR2, MT-TA, MT-TC, MT-TE, MT-TF, MT-TG, MT-TH, MT-TI, MT-TK,
MT-TL1, MT-TL2, MT-TM, MT-TN, MT-TP, MT-TQ, MT-TR, MT-TS1, MT-TS2, MT-TT, MT-TV, MT-TW, MT-TY, MT1B, MT1E, MT1F, MT1M, MT1X, MT2A, MTA2, MTA3, MTAP, MTARC1, MTARC2, MTATP6P7,
MTBP, MTCH1, MTCH2, MTCL1, MTCL2, MTCO1P11, MTCO1P39, MTCO1P49, MTCO2P32, MTCO3P12, MTCO3P7, MTCP1, MTCYBP20, MTCYBP23, MTCYBP35, MTDH, MTERF1, MTERF2, MTERF3, MTERF4, MTF1, MTF2, MTFP1, MTFR1, MTFR1L,
MTFR2, MTG1, MTG2, MTHFD1, MTHFD1L, MTHFD2, MTHFD2L, MTHFD2P3, MTHFR, MTHFS, MTHFSD, MTIF2, MTIF3, MTLN, MTM1, MTMR11, MTMR12, MTMR14, MTMR2, MTMR3, MTMR4, MTMR7, MTMR9, MTMR9LP, MTNAP1,
MTND1P15, MTND1P26, MTND2P15, MTND2P18, MTND2P2, MTND2P23, MTND2P33, MTND3P21, MTND4LP1, MTND4P10, MTND4P24, MTND4P6, MTND5P10, MTND5P11, MTND5P18, MTND6P4, MTO1, MTOR, MTPAP, MTPN, MTR, MTRES1, MTREX, MTRF1, MTRF1L,
MTRFR, MTRR, MTSS1, MTSS2, MTTP, MTURN, MTUS1, MTUS1-DT, MTUS2, MTX1, MTX2, MTX3, MUC1, MUC12, MUC12-AS1, MUC19, MUC22, MUC4, MUC6, MUCL1, MUCL3, MUL1, MUS81, MUSTN1, MUTYH,
MVB12A, MVB12B, MVD, MVK, MVP, MX1, MX2, MXD1, MXD3, MXD4, MXI1, MXRA7, MXRA8, MYADM, MYADML, MYB, MYBBP1A, MYBL1, MYBPC1, MYBPC3, MYBPHL, MYC, MYCBP, MYCBP2, MYCBPAP,
MYCL, MYCNUT, MYCT1, MYD88, MYDGF, MYEF2, MYEOV, MYG1, MYH10, MYH11, MYH14, MYH15, MYH9, MYH9-DT, MYL11, MYL12-AS1, MYL12A, MYL12B, MYL2, MYL3, MYL4, MYL5, MYL6, MYL6B, MYL6B-AS1,
MYL9, MYLIP, MYLK, MYNN, MYO10, MYO15A, MYO15B, MYO16, MYO18A, MYO18B, MYO19, MYO1A, MYO1B, MYO1C, MYO1D, MYO1E, MYO1F, MYO1G, MYO1H, MYO3B, MYO3B-AS1, MYO5A, MYO5B, MYO5BP2, MYO5C,
MYO6, MYO9A, MYO9B, MYOF, MYOM1, MYOM2, MYOM3, MYORG, MYOZ3, MYPN, MYPOP, MYRF, MYRIP, MYSM1, MYT1L, MYZAP, MZF1, MZT1, MZT2A, MZT2B, N4BP1, N4BP2, N4BP2L1, N4BP2L2, N4BP3,
NAA10, NAA11, NAA15, NAA16, NAA20, NAA25, NAA30, NAA35, NAA38, NAA40, NAA50, NAA60, NAA80, NAAA, NAALADL2, NAB1, NAB2, NABP1, NABP2, NACA, NACA2, NACA4P, NACAD, NACC1, NACC2,
NADK, NADK2, NADSYN1, NAE1, NAF1, NAGA, NAGK, NAGLU, NAGPA, NAGPA-AS1, NAGS, NAIF1, NALCN, NALCN-AS1, NALT1, NAMPT, NAMPT-AS1, NANOG, NANOS1, NANOS3, NANP, NANS, NAP1L1, NAP1L2, NAP1L3,
NAP1L4, NAPA, NAPB, NAPEPLD, NAPG, NAPRT, NAPSA, NAPSB, NARF, NARF-AS2, NARS1, NARS2, NASP, NAT1, NAT10, NAT14, NAT2, NAT9, NATD1, NAV1, NAV2, NAV2-AS3, NAV2-AS5, NAV3, NAXD,
NAXD-AS1, NAXE, NAXEP1, NBAS, NBEAL1, NBEAL2, NBN, NBPF1, NBPF11, NBPF25P, NBPF26, NBR1, NBR2, NCALD, NCAM1, NCAM1-AS2, NCAM2, NCAN, NCAPD2, NCAPD3, NCAPG, NCAPG2, NCAPH, NCAPH2, NCBP1,
NCBP2, NCBP2AS2, NCBP2L, NCBP3, NCDN, NCEH1, NCF2, NCF4, NCF4-AS1, NCK1, NCK1-DT, NCK2, NCKAP1, NCKAP1L, NCKAP5, NCKAP5L, NCKIPSD, NCLN, NCOA1, NCOA2, NCOA3, NCOA4, NCOA5, NCOA6, NCOA7,
NCOR1, NCOR2, NCR3, NCR3LG1, NCS1, NCSTN, NDC1, NDC80, NDE1, NDEL1, NDFIP1, NDFIP2, NDFIP2-AS1, NDOR1, NDP, NDRG1, NDRG2, NDRG3, NDRG4, NDST1, NDST2, NDST3, NDUFA10, NDUFA11, NDUFA12,
NDUFA13, NDUFA2, NDUFA3, NDUFA5, NDUFA6, NDUFA6-DT, NDUFA7, NDUFA9, NDUFAB1, NDUFAB1P1, NDUFAF1, NDUFAF2, NDUFAF3, NDUFAF4, NDUFAF5, NDUFAF6, NDUFAF7, NDUFAF8, NDUFB1, NDUFB10, NDUFB11, NDUFB2, NDUFB2-AS1, NDUFB3, NDUFB4,
NDUFB5, NDUFB6, NDUFB7, NDUFB9, NDUFC1, NDUFC2, NDUFC2-KCTD14, NDUFS1, NDUFS2, NDUFS3, NDUFS4, NDUFS5, NDUFS6, NDUFS7, NDUFS8, NDUFV1, NDUFV1-DT, NDUFV2, NDUFV2-AS1, NDUFV3, NEAT1, NEB, NEBL, NECAB1, NECAB2,
NECAB3, NECAP1, NECAP2, NECTIN1, NECTIN2, NECTIN2P1, NECTIN3, NECTIN4, NEDD1, NEDD4, NEDD4L, NEDD8, NEDD8-MDP1, NEDD9, NEFM, NEGR1, NEIL1, NEIL2, NEK1, NEK10, NEK11, NEK2, NEK2-DT, NEK4, NEK5,
NEK6, NEK7, NEK8, NEK9, NELFA, NELFB, NELFCD, NELFE, NELL2, NEMF, NEMP1, NEMP2, NEMP2-DT, NENF, NEO1, NES, NET1, NETO2, NEU1, NEURL1, NEURL1-AS1, NEURL2, NEURL3, NEURL4, NEUROD4,
NEXN, NEXN-AS1, NF1, NF2, NFAM1, NFASC, NFAT5, NFATC1, NFATC2, NFATC2IP, NFATC2IP-AS1, NFATC3, NFATC4, NFE2, NFE2L1, NFE2L1-DT, NFE2L2, NFE2L3, NFE4, NFIA, NFIA-AS1, NFIA-AS2, NFIB, NFIC, NFIL3,
NFILZ, NFIX, NFKB1, NFKB2, NFKBIA, NFKBIB, NFKBID, NFKBIE, NFKBIL1, NFKBIZ, NFRKB, NFS1, NFU1, NFX1, NFXL1, NFYA, NFYB, NFYC, NGB, NGDN, NGEF, NGF, NGF-AS1, NGFR, NGLY1,
NGRN, NHEJ1, NHERF1, NHERF2, NHLH2, NHLRC1, NHLRC2, NHLRC3, NHP2, NHSL1, NHSL2, NHSL3, NIBAN1, NIBAN2, NICN1, NID1, NID2, NIF3L1, NIFK, NIFK-AS1, NIN, NINJ1, NINJ2, NINJ2-AS1, NINL,
NIP7, NIPA2, NIPAL1, NIPAL2, NIPAL3, NIPAL4, NIPBL, NIPSNAP1, NIPSNAP2, NIPSNAP3A, NIPSNAP3B, NISCH, NIT1, NIT2, NKAIN1, NKAIN2, NKAIN4, NKAP, NKAPD1, NKAPL, NKAPP1, NKD1, NKD2, NKG7, NKILA,
NKIRAS1, NKIRAS2, NKPD1, NKRF, NKTR, NKX2-5, NKX3-1, NKX3-2, NKX6-1, NKX6-3, NLGN1, NLGN1-AS1, NLGN2, NLK, NLN, NLRC3, NLRC5, NLRP1, NLRP11, NLRP12, NLRP14, NLRP2, NLRP3, NLRP4, NLRP7,
NLRP8, NLRX1, NMB, NMD3, NME1, NME1-NME2, NME2, NME3, NME4, NME5, NME6, NME7, NME9, NMI, NMNAT1, NMNAT2, NMNAT3, NMRAL1, NMRAL2P, NMRK1, NMRK2, NMT1, NNMT, NNT, NOA1,
NOAZFP, NOB1, NOC2L, NOC3L, NOC4L, NOCT, NOD1, NOD2, NODAL, NOG, NOL10, NOL11, NOL12, NOL3, NOL4, NOL4L, NOL6, NOL7, NOL8, NOL9, NOLC1, NOLC1P1, NOM1, NONO, NOP10,
NOP14, NOP16, NOP2, NOP35P1, NOP53, NOP53-AS1, NOP56, NOP58, NOP9, NOPCHAP1, NORAD, NOS1, NOS3, NOSIP, NOSTRIN, NOTCH1, NOTCH2P1, NOTCH3, NOTUM, NOVA1, NOVA1-DT, NOVA2, NOX4, NOX5, NOXA1,
NOXO1, NPAS1, NPAS2, NPAS4, NPAT, NPC1, NPC2, NPDC1, NPHP1, NPHP3, NPHP3-ACAD11, NPHP3-AS1, NPHP4, NPIPB2, NPIPB8, NPL, NPLOC4, NPM1, NPM1P36, NPM1P50, NPM2, NPNT, NPR1, NPR3, NPRL2,
NPRL3, NPTN, NPTX2, NPW, NPY1R, NQO1, NQO1-AS1, NQO1-DT, NQO2, NQO2-AS1, NR1D1, NR1D2, NR1H2, NR1H3, NR1H4, NR1I3, NR2C1, NR2C2, NR2C2AP, NR2E3, NR2F1, NR2F1-AS1, NR2F2, NR2F2-AS1, NR2F6,
NR3C1, NR3C2, NR4A1, NR4A2, NR4A3, NR5A2, NR6A1, NRAD1, NRARP, NRAS, NRAV, NRBF2, NRBP1, NRCAM, NRDC, NRDE2, NREP, NREP-AS1, NREPP2, NRF1, NRG1, NRG1-IT3, NRG2, NRG4, NRGN,
NRIP1, NRIP3-DT, NRL, NRM, NRN1L, NRP1, NRP2, NRSN2, NRSN2-AS1, NRXN1, NRXN2, NRXN3, NSA2, NSD1, NSD2, NSD3, NSDHL, NSFL1C, NSG1, NSG2, NSL1, NSMAF, NSMCE1, NSMCE1-DT, NSMCE2,
NSMCE3, NSMF, NSRP1, NSUN2, NSUN3, NSUN4, NSUN5, NSUN6, NT5C, NT5C2, NT5C3A, NT5C3B, NT5DC1, NT5DC2, NT5DC3, NT5E, NT5M, NTAN1, NTAQ1, NTF3, NTHL1, NTM-AS3, NTMT1, NTN4, NTNG1,
NTNG2, NTPCR, NTRAS, NTRK1, NTRK2, NTRK3, NUAK1, NUAK2, NUB1, NUBP1, NUBP2, NUBPL, NUCB1, NUCB2, NUCKS1, NUCKS1P1, NUCLEOLIN, NUDC, NUDCD1, NUDCD2, NUDCD3, NUDT1, NUDT10, NUDT11, NUDT13,
NUDT15, NUDT16, NUDT16-DT, NUDT16L1, NUDT16L2P, NUDT17, NUDT18, NUDT19, NUDT2, NUDT21, NUDT22, NUDT3, NUDT4, NUDT5, NUDT6, NUDT7, NUDT9, NUF2, NUFIP1, NUFIP2, NUMA1, NUMA1-AS1, NUMBL, NUP107, NUP133,
NUP153, NUP155, NUP160, NUP188, NUP205, NUP210, NUP210L, NUP210P1, NUP214, NUP35, NUP37, NUP42, NUP43, NUP50, NUP50-DT, NUP54, NUP58, NUP62, NUP62CL, NUP85, NUP88, NUP93, NUP93-DT, NUP98, NUPR1,
NUS1, NUSAP1, NUTF2, NUTF2P4, NUTF2P6, NUTM1, NUTM2A-AS1, NUTM2B-AS1, NVL, NWD1, NXF1, NXF3, NXN, NXPE1, NXPE2, NXPE3, NXPH3, NXT1, NXT2, NYAP1, NYNRIN, OAF, OARD1, OAS1, OASL,
OASL2P, OAT, OAZ1, OAZ2, OAZ3, OBI1, OBSCN, OBSCN-AS1, OBSL1, OCEL1, OCIAD1, OCRL, ODAD1, ODAD3, ODAD4, ODAM, ODAPH, ODC1, ODF1, ODF2, ODF2L, ODR4, OFD1, OGA, OGDH,
OGDHL, OGFOD1, OGFOD2, OGFOD3, OGFR, OGFR-AS1, OGFRL1, OGG1, OGN, OGT, OIP5, OIP5-AS1, OLA1, OLAH, OLFM1, OLFM2, OLFML2B, OLFML3, OLMALINC, OLR1, OMA1, OMD, ONECUT2, OOSP1P1, OPA1,
OPA3, OPCML, OPHN1, OPLAH, OPN3, OPN4, OPN5, OPRK1, OPRL1, OPRM1, OPTN, OR10AA1P, OR10AD1, OR10J2P, OR10J6P, OR10S1, OR13D2P, OR14A16, OR1AB1P, OR1F2P, OR1L6, OR1P1, OR1X1P, OR1X5P, OR2AE1,
OR2G1P, OR2G2, OR2I1, OR2M3, OR2M5, OR2P1P, OR2Q1P, OR2U2P, OR4C3, OR4C4P, OR4D6, OR4K17, OR4N2, OR51B5, OR51F2, OR56A1, OR56B3P, OR5AK4P, OR5B15P, OR5B2, OR6C70, OR6C75, OR6M2P, OR7A11P, OR7A5,
OR7E14P, OR7E159P, OR7E22P, OR7G2, OR8A2P, OR8D1, OR8J1, OR8X1P, OR9G1, OR9H1, OR9K2, ORAI1, ORAI2, ORAI3, ORC1, ORC2, ORC3, ORC4, ORC5, ORC6, ORMDL1, ORMDL2, ORMDL3, OS9, OSBP,
OSBP2, OSBPL10, OSBPL1A, OSBPL3, OSBPL5, OSBPL6, OSBPL7, OSBPL8, OSBPL9, OSCAR, OSCP1, OSER1, OSER1-DT, OSGEP, OSGEPL1, OSGEPL1-AS1, OSGIN1, OSGIN2, OSM, OSMR, OSR1, OSR2, OST4, OSTC, OSTF1,
OSTM1, OTOA, OTOF, OTOG, OTOGL, OTOP2, OTUB1, OTUB2, OTUD1, OTUD3, OTUD4, OTUD5, OTUD6A, OTUD6B, OTUD6B-AS1, OTUD7B, OTULIN, OTULIN-DT, OTULINL, OTX1, OVCA2, OVGP1, OVOL1, OVOL2, OVOS2P,
OXA1L, OXA1L-DT, OXCT1, OXGR1, OXLD1, OXNAD1, OXR1, OXSM, OXSR1, OXTR, P2RX1, P2RX4, P2RX6, P2RX7, P2RY11, P2RY12, P2RY2, P2RY6, P2RY8, P3H1, P3H2, P3H2-AS1, P3H3, P3H4, P4HA1,
P4HA2, P4HA2-AS1, P4HA3, P4HB, P4HTM, PA2G4, PAAF1, PABIR1, PABIR2, PABIR3, PABPC1, PABPC4, PABPC4L, PABPC5, PABPC5-AS1, PABPN1, PACC1, PACRG, PACRGL, PACS1, PACS2, PACSIN1, PACSIN2, PACSIN3, PADI1,
PADI2, PADI3, PADI4, PAEP, PAEPP1, PAF1, PAFAH1B1, PAFAH1B2, PAFAH1B2P2, PAFAH1B3, PAFAH2, PAG1, PAGR1, PAH, PAICS, PAIP1, PAIP2, PAIP2B, PAK1, PAK1IP1, PAK2, PAK4, PALB2, PALD1, PALLD,
PALM, PALM2, PALM2AKAP2-AS1, PALMD, PALS1, PALS2, PAM, PAM16, PAMR1, PAN2, PAN3, PANDAR, PANK1, PANK1-AS1, PANK2, PANK3, PANK4, PANO1, PANX1, PAOX, PAPLN, PAPOLA, PAPOLG, PAPPA, PAPSS1,
PAPSS2, PAQR3, PAQR4, PAQR5, PAQR7, PAQR8, PAQR9, PAQR9-AS1, PARAIL, PARD3, PARD3B, PARD6A, PARD6B, PARD6G-AS1, PARG, PARGP1, PARK7, PARL, PARM1, PARN, PARP1, PARP10, PARP11, PARP12, PARP14,
PARP15, PARP16, PARP2, PARP3, PARP6, PARP8, PARP9, PARPBP, PARS2, PARVA, PARVB, PARVG, PASK, PATL1, PATL1-DT, PATL2, PATZ1, PAWR, PAWRP1, PAX5, PAX6, PAX8, PAX8-AS1, PAX9, PAXBP1,
PAXBP1-AS1, PAXIP1, PBLD, PBRM1, PBX1, PBX2, PBX3, PBX4, PBXIP1, PC, PCAT18, PCAT19, PCAT7, PCBD2, PCBP1, PCBP1-AS1, PCBP2, PCBP3, PCBP4, PCCA, PCCB, PCDH1, PCDH10, PCDH10-DT, PCDH12,
PCDH15, PCDH17, PCDH18, PCDH19, PCDH7, PCDH9, PCDHA12, PCDHA13, PCDHA4, PCDHAC2, PCDHB1, PCDHB15, PCDHGA1, PCDHGA11, PCDHGA3, PCDHGB1, PCDHGB3, PCDHGB7, PCDHGC3, PCDHGC5, PCED1A, PCED1B-AS1, PCF11, PCGF1, PCGF2,
PCGF3, PCGF3-AS1, PCGF5, PCGF6, PCID2, PCIF1, PCK1, PCK2, PCLAF, PCLO, PCM1, PCMT1, PCMTD1, PCMTD2, PCNA, PCNAP4, PCNP, PCNPP2, PCNT, PCNX1, PCNX2, PCNX3, PCNX4, PCNX4-DT, PCOLCE,
PCOLCE-AS1, PCOLCE2, PCP4, PCP4L1, PCSK2, PCSK4, PCSK5, PCSK6, PCSK7, PCSK9, PCTP, PCYOX1, PCYOX1L, PCYT1A, PCYT1B, PCYT2, PDAP1, PDCD1, PDCD10, PDCD11, PDCD1LG2, PDCD2, PDCD2L, PDCD2P1, PDCD4,
PDCD5, PDCD6, PDCD6IP, PDCD6IPP2, PDCD7, PDCL, PDCL3, PDE11A, PDE1B, PDE2A, PDE2A-AS1, PDE3A, PDE4A, PDE4B, PDE4C, PDE4D, PDE4D-AS1, PDE4DIPP6, PDE6D, PDE6G, PDE7A, PDE7B, PDE7B-AS1, PDE8A, PDE8B,
PDE9A, PDF, PDGFA, PDGFA-DT, PDGFB, PDGFC, PDGFRB, PDGFRL, PDHA1, PDHA1P1, PDHB, PDHX, PDIA2, PDIA3, PDIA4, PDIA5, PDIA6, PDIK1L, PDK1, PDK1P1, PDK2, PDK3, PDK4, PDLIM1, PDLIM2,
PDLIM3, PDLIM4, PDLIM5, PDLIM7, PDP1, PDP2, PDPK1, PDPN, PDPR, PDPR2P, PDRG1, PDS5A, PDS5B, PDSS1, PDSS2, PDX1, PDXDC1, PDXDC2P-NPIPB14P, PDXK, PDXP, PDXP-DT, PDZD11, PDZD2, PDZD7, PDZD8,
PDZD9, PDZK1, PDZK1IP1, PDZPH1P, PDZRN3, PDZRN3-AS1, PEAK1, PEBP4, PECAM1, PECR, PEDS1, PEDS1-UBE2V1, PEF1, PEG13, PELATON, PELI1, PELI2, PELO-AS1, PELP1, PELP1-DT, PEMT, PEPD, PER1, PER2, PER3,
PERM1, PERP, PES1, PET100, PET117, PEX1, PEX10, PEX11B, PEX11G, PEX12, PEX13, PEX14, PEX16, PEX19, PEX2, PEX26, PEX3, PEX39, PEX5, PEX5L, PEX6, PEX7, PFAS, PFDN1, PFDN2,
PFDN4, PFDN4P1, PFDN5, PFDN6, PFKFB2, PFKFB3, PFKFB3-AS1, PFKFB4, PFKL, PFKM, PFKP, PFN1, PFN2, PFN4, PGAM1P5, PGAP1, PGAP2, PGAP3, PGAP4, PGAP6, PGBD1, PGBD2, PGBD4, PGBD5, PGC,
PGCKA1, PGD, PGDP1, PGF, PGGHG, PGK1, PGK2, PGLS, PGLS-DT, PGM2L1, PGM3, PGM5P2, PGP, PGPEP1L, PGR, PGRMC2, PGS1, PHACTR1, PHACTR2P1, PHACTR3, PHACTR4, PHAF1, PHAX, PHB1, PHB2,
PHC1, PHC2, PHC3, PHETA1, PHETA2, PHEX, PHF1, PHF10, PHF11, PHF12, PHF13, PHF14, PHF19, PHF2, PHF20, PHF20L1, PHF21A, PHF21B, PHF23, PHF24, PHF3, PHF5A, PHF6, PHF7, PHF8,
PHGDH, PHIP, PHKA2, PHKB, PHKG2, PHLDA1, PHLDA1-AS1, PHLDA2, PHLDA3, PHLDB1, PHLDB2, PHLDB3, PHLPP1, PHLPP2, PHOSPHO1, PHOSPHO2, PHPT1, PHRF1, PHTF1, PHTF2, PHYH, PHYHD1, PHYHIP, PHYKPL, PI16,
PI3, PI4K2A, PI4K2B, PI4KA, PI4KB, PIANP, PIAS1, PIAS2, PIAS3, PIAS4, PIBF1, PICALM, PICART1, PICK1, PICSAR, PIDD1, PIERCE1, PIERCE2, PIEZO1, PIEZO1-AS1, PIEZO2, PIF1, PIGA, PIGB, PIGBOS1,
PIGC, PIGF, PIGG, PIGH, PIGK, PIGL, PIGM, PIGN, PIGO, PIGO-AS1, PIGP, PIGR, PIGS, PIGT, PIGU, PIGV, PIGW, PIGX, PIGZ, PIH1D1, PIH1D2, PIK3AP1, PIK3C2A, PIK3C2B, PIK3C3,
PIK3CA, PIK3CA-DT, PIK3CB, PIK3CD, PIK3CD-AS1, PIK3CD-AS2, PIK3CG, PIK3IP1, PIK3R1, PIK3R2, PIK3R3, PIK3R4, PIK3R5, PIKFYVE, PIM1, PIM2, PIM3, PIMREG, PIN1, PIN1-DT, PIN4, PINK1, PINLYP, PINX1, PIP4K2B,
PIP4K2C, PIP4P1, PIP4P2, PIP5K1A, PIP5K1B, PIP5K1C, PIP5KL1, PIPOX, PIR, PIRAT1, PISD, PITHD1, PITPNA, PITPNA-AS1, PITPNB, PITPNC1, PITPNM1, PITPNM2, PITPNM3, PITRM1, PITX1, PITX1-AS1, PITX2, PITX3, PIWIL1,
PIWIL2, PIWIL3, PIWIL4, PJA2, PJVK, PKD1, PKD1L1, PKD1L2, PKD2, PKD2L2, PKDCC, PKHD1, PKIA, PKIB, PKIG, PKM, PKMP3, PKMYT1, PKN1, PKN2, PKNOX1, PKNOX2, PKNOX2-DT, PKP1, PKP2,
PKP3, PKP4, PKP4-AS1, PLA1A, PLA2G12A, PLA2G15, PLA2G3, PLA2G4A, PLA2G4C, PLA2G4D, PLA2G4E-AS1, PLA2G6, PLAA, PLAAT1, PLAAT3, PLAAT4, PLAC1, PLAC8, PLAC9, PLAC9P1, PLAG1, PLAGL1, PLAGL2, PLAT, PLAU,
PLAUR, PLB1, PLBD1, PLBD2, PLCB3, PLCB4, PLCD1, PLCD3, PLCD4, PLCE1, PLCE1-AS2, PLCG1, PLCG1-AS1, PLCL1, PLCL2, PLCXD1, PLCXD2, PLCZ1, PLD1, PLD2, PLD3, PLD6, PLEC, PLEK, PLEKHA1,
PLEKHA2, PLEKHA3, PLEKHA4, PLEKHA5, PLEKHA6, PLEKHA7, PLEKHA8, PLEKHA8P1, PLEKHB1, PLEKHB2, PLEKHD1, PLEKHF1, PLEKHF2, PLEKHG1, PLEKHG2, PLEKHG3, PLEKHG4, PLEKHG4B, PLEKHG5, PLEKHG6, PLEKHG7, PLEKHH1, PLEKHH2, PLEKHH3, PLEKHJ1,
PLEKHM1, PLEKHM3, PLEKHN1, PLEKHO1, PLEKHO2, PLEKHS1, PLET1, PLG, PLGRKT, PLIN1, PLIN2, PLIN3, PLIN5, PLK1, PLK2, PLK3, PLK4, PLK5, PLLP, PLN, PLOD1, PLOD2, PLOD3, PLP2, PLPBP,
PLPP1, PLPP3, PLPP5, PLPP6, PLPPR2, PLRG1, PLS1, PLS3, PLS3-AS1, PLSCR1, PLSCR3, PLSCR4, PLTP, PLVAP, PLXDC1, PLXNA1, PLXNA2, PLXNA3, PLXNA4, PLXNB1, PLXNB2, PLXNB3, PLXNC1, PLXNC1-AS1, PLXND1,
PM20D1, PM20D2, PMAIP1, PMCH, PMEL, PMEPA1, PMF1, PMF1-BGLAP, PMFBP1, PML, PMM1, PMP2, PMP22, PMPCA, PMPCB, PMS1, PMS2, PMS2CL, PMS2P3, PMS2P4, PMVK, PNISR, PNKD, PNKP, PNLIPRP1,
PNLIPRP3, PNMA1, PNMA2, PNMA5, PNMA8C, PNMT, PNN, PNO1, PNP, PNPLA1, PNPLA2, PNPLA6, PNPLA8, PNPO, PNPT1, PNRC1, PNRC1-DT, PNRC2, POC1A, POC1B-GALNT4, POC5, PODNL1, PODXL, PODXL2, POFUT1,
POFUT2, POFUT3, POFUT4, POGK, POGLUT1, POGLUT2, POGLUT3, POGZ, POLA1, POLA2, POLD1, POLD2, POLD3, POLD4, POLDIP2, POLDIP3, POLE, POLE2, POLE3, POLE4, POLE4P1, POLG, POLG-DT, POLG2, POLH,
POLI, POLK, POLL, POLM, POLN, POLQ, POLR1A, POLR1B, POLR1C, POLR1E, POLR1F, POLR1G, POLR1H, POLR1HASP, POLR2B, POLR2C, POLR2D, POLR2E, POLR2F, POLR2F-AS1, POLR2G, POLR2H, POLR2I, POLR2J, POLR2J4,
POLR2K, POLR2L, POLR2M, POLR3A, POLR3B, POLR3C, POLR3D, POLR3E, POLR3F, POLR3G, POLR3GL, POLR3H, POLR3K, POLRMT, POM121, POM121C, POMGNT1, POMGNT2, POMP, POMT1, POMT2, PON1, POP1, POP4, POP5,
POP7, POPDC2, POPDC3, POR, PORCN, POSTN, POT1, POU2AF3, POU2F1, POU2F2, POU2F3, POU3F1, POU3F2, POU5F1, POU5F1P6, POU6F1, POU6F2, POU6F2-AS1, PPA1, PPA2, PPAN, PPAN-P2RY11, PPARA, PPARD, PPARG,
PPARGC1A, PPARGC1B, PPAT, PPBPP1, PPCDC, PPCS, PPDPF, PPEF1, PPEF1-AS1, PPFIA1, PPFIA2, PPFIA3, PPFIA4, PPFIBP1, PPFIBP2, PPHLN1, PPIA, PPIAP26, PPIAP46, PPIAP63, PPIB, PPIC, PPID, PPIE, PPIEL,
PPIG, PPIH, PPIL1, PPIL3, PPIL4, PPIL6, PPIP5K2, PPL, PPM1A, PPM1B, PPM1D, PPM1F, PPM1G, PPM1J, PPM1K, PPM1K-DT, PPM1L, PPM1M, PPM1N, PPME1, PPOX, PPP1CA, PPP1CB, PPP1CC, PPP1R10,
PPP1R11, PPP1R11P2, PPP1R12A, PPP1R12B, PPP1R12C, PPP1R13B, PPP1R13B-DT, PPP1R13L, PPP1R14A, PPP1R14B, PPP1R14B-AS1, PPP1R14C, PPP1R15A, PPP1R15B, PPP1R16A, PPP1R16B, PPP1R18, PPP1R1B, PPP1R2, PPP1R21, PPP1R27, PPP1R35, PPP1R35-AS1, PPP1R36, PPP1R37,
PPP1R3B, PPP1R3C, PPP1R3D, PPP1R3E, PPP1R3F, PPP1R42, PPP1R7, PPP1R8, PPP1R9A-AS1, PPP1R9B, PPP2CA, PPP2CB, PPP2R1A, PPP2R1B, PPP2R2A, PPP2R2C, PPP2R2D, PPP2R3A, PPP2R3B, PPP2R3C, PPP2R5A, PPP2R5B, PPP2R5C, PPP2R5CP, PPP2R5D,
PPP2R5E, PPP3CA, PPP3CA-DT, PPP3CB, PPP3CB-AS1, PPP3CC, PPP3R1, PPP4R1, PPP4R2, PPP4R3A, PPP4R3B, PPP4R3B-DT, PPP4R4, PPP5C, PPP5D1P, PPP6C, PPP6R1, PPP6R2, PPP6R3, PPRC1, PPT1, PPT2, PPT2-EGFL8, PPTC7, PPWD1,
PQBP1, PRADC1, PRAF2, PRAG1, PRAME, PRAME-AS, PRANCR, PRC1, PRCC, PRCD, PRCP, PRDM1, PRDM10, PRDM10-DT, PRDM11, PRDM15, PRDM16, PRDM2, PRDM4, PRDM5, PRDM6-AS1, PRDM7, PRDM8, PRDX1, PRDX2,
PRDX3, PRDX4, PRDX5, PRDX6, PREB, PRECSIT, PRELID1, PRELID2, PRELID3A, PRELID3B, PRELID3BP5, PREP, PREPL, PREX1, PRF1, PRG4, PRH1, PRH1-PRR4, PRICKLE1, PRICKLE2, PRICKLE2-AS3, PRICKLE4, PRIM1, PRIM2, PRIMPOL,
PRKAA1, PRKAB1, PRKAB2, PRKACA, PRKACB, PRKAG1, PRKAG2, PRKAG3, PRKAR1A, PRKAR1B, PRKAR1B-AS1, PRKAR2A, PRKAR2A-AS1, PRKAR2B, PRKCA, PRKCB, PRKCE, PRKCH, PRKCH-AS1, PRKCI, PRKCQ, PRKCQ-AS1, PRKCSH, PRKCZ, PRKCZ-DT,
PRKD1, PRKD2, PRKD3, PRKD3-DT, PRKDC, PRKG1, PRKG1-AS1, PRKG2-AS1, PRKN, PRKRA, PRKRIP1, PRKY, PRLH, PRLHR, PRLR, PRM3, PRMT1, PRMT2, PRMT2IP, PRMT3, PRMT5, PRMT5-DT, PRMT6, PRMT7, PRMT9,
PRNP, PRO1804, PROB1, PROC, PROCA1, PROCR, PRODH2, PROK2, PROM1, PROP1, PRORP, PRORSD1P, PROS1, PROSER1, PROSER2, PROSER2-AS1, PROSER3, PROX1, PROX1-AS1, PROX2, PRP4K, PRPF18, PRPF19, PRPF3, PRPF31,
PRPF38A, PRPF38B, PRPF39-DT, PRPF4, PRPF40A, PRPF40B, PRPF6, PRPF8, PRPH, PRPS1, PRPSAP1, PRPSAP2, PRR11, PRR12, PRR13, PRR14, PRR14L, PRR15, PRR16, PRR29, PRR3, PRR4, PRR5, PRR5L, PRR7,
PRR9, PRRC2A, PRRC2C, PRRG1, PRRG2, PRRG3, PRRG4, PRRT1, PRRT2, PRRT3-AS1, PRRT4, PRRX1, PRRX2-AS1, PRSS12, PRSS16, PRSS2, PRSS21, PRSS22, PRSS23, PRSS27, PRSS3, PRSS30P, PRSS36, PRSS3P1, PRSS47P,
PRSS56, PRSS8, PRTFDC1, PRTN3, PRUNE1, PRUNE2, PRXL2A, PRXL2B, PRXL2C, PSAP, PSAPL1, PSAT1, PSCA, PSD, PSD2-AS1, PSD3, PSD3-AS1, PSD4, PSEN1, PSEN2, PSENEN, PSG8-AS1, PSIP1, PSKH1, PSKH2,
PSMA1, PSMA2, PSMA2P3, PSMA3, PSMA3-AS1, PSMA4, PSMA5, PSMA6, PSMB1, PSMB10, PSMB11, PSMB2, PSMB3, PSMB4, PSMB5, PSMB6, PSMB7, PSMB8, PSMB8-AS1, PSMB9, PSMC1, PSMC2, PSMC2P1, PSMC3, PSMC3IP,
PSMC4, PSMC5, PSMC6, PSMC6P2, PSMD1, PSMD10, PSMD11, PSMD12, PSMD13, PSMD14, PSMD14-DT, PSMD2, PSMD3, PSMD4, PSMD5, PSMD6, PSMD6-AS1, PSMD7, PSMD7-DT, PSMD8, PSMD9, PSME1, PSME2, PSME2P3, PSME3,
PSME3IP1, PSME4, PSMF1, PSMG1, PSMG2, PSMG3, PSMG3-AS1, PSMG4, PSORS1C1, PSPC1, PSPH, PSRC1, PSTK, PSTPIP1, PSTPIP2, PTAFR, PTAR1, PTBP1, PTBP2, PTBP3, PTCD1, PTCD2, PTCD3, PTCH1, PTCH2,
PTDSS1, PTDSS2, PTEN, PTER, PTGER1, PTGER2, PTGER3, PTGER4, PTGES, PTGES2, PTGES2-DT, PTGES3, PTGES3L, PTGES3L-AARSD1, PTGFR, PTGIR, PTGR1, PTGR2, PTGR3, PTGS1, PTGS2, PTH1R, PTH2R, PTHLH, PTK2,
PTK2B, PTK6, PTK7, PTMA, PTMS, PTOV1, PTOV1-AS1, PTP4A1, PTP4A2, PTP4A3, PTPA, PTPDC1, PTPMT1, PTPN1, PTPN11, PTPN12, PTPN13, PTPN14, PTPN18, PTPN2, PTPN21, PTPN22, PTPN23, PTPN23-DT, PTPN3,
PTPN4, PTPN6, PTPN7, PTPN9, PTPRA, PTPRB, PTPRC, PTPRCAP, PTPRE, PTPRF, PTPRG, PTPRG-AS1, PTPRH, PTPRJ, PTPRK, PTPRM, PTPRN, PTPRO, PTPRQ, PTPRR, PTPRS, PTPRU, PTPRZ1, PTRH1, PTRH2,
PTRHD1, PTS, PTTG1, PTTG1IP, PTX3, PTX4, PUF60, PUM1, PUM2, PUM3, PURA, PURB, PUS1, PUS10, PUS3, PUS7, PUS7L, PUSL1, PVALB, PVR, PVRIG, PVT1, PWP1, PWWP2A, PWWP3A,
PXDC1, PXDN, PXDNL, PXK, PXMP2, PXMP4, PXN, PXN-AS1, PXT1, PXYLP1, PYCARD, PYCR1, PYCR2, PYCR3, PYDC1, PYGB, PYGL, PYHIN1, PYM1, PYROXD2, PYURF, PYY, QARS1, QKI, QNG1,
QPCT, QPCTL, QRFP, QRICH1, QRICH2, QRSL1, QRSL1P3, QSER1, QSOX1, QTGAL, QTMAN, QTRT1, QTRT2, R3HCC1, R3HCC1L, R3HDM1, R3HDM2, R3HDM2-DT, R3HDML, RAB10, RAB11A, RAB11B, RAB11B-AS1, RAB11FIP1, RAB11FIP3,
RAB11FIP4, RAB11FIP5, RAB12, RAB13, RAB14, RAB17, RAB17-DT, RAB18, RAB1A, RAB1B, RAB20, RAB21, RAB23, RAB24, RAB25, RAB26, RAB27A, RAB27B, RAB29, RAB2A, RAB2B, RAB30, RAB30-DT, RAB31, RAB32,
RAB33B, RAB33B-AS1, RAB34, RAB35, RAB35-AS1, RAB37, RAB39A, RAB39B, RAB3A, RAB3B, RAB3C, RAB3D, RAB3GAP1, RAB3GAP2, RAB3IL1, RAB3IP, RAB3IP-DT, RAB40A, RAB40B, RAB40C, RAB4A, RAB4A-AS1, RAB4B, RAB5A, RAB5B,
RAB5C, RAB5IF, RAB6A, RAB6B, RAB7A, RAB7B, RAB8A, RAB8B, RABAC1, RABEP1, RABEP2, RABEPK, RABGAP1, RABGAP1L, RABGAP1L-DT, RABGEF1, RABGEF1P1, RABGEF1P2, RABGGTA, RABGGTB, RABIF, RABL2A, RABL2B, RABL3, RAC1,
RAC2, RAC3, RACGAP1, RACK1, RAD1, RAD17, RAD18, RAD21, RAD21-AS1, RAD23A, RAD23B, RAD50, RAD51, RAD51-AS1, RAD51AP1, RAD51AP2, RAD51B, RAD51C, RAD51D, RAD52, RAD54B, RAD54L, RAD9A, RAD9B, RADIL,
RAE1, RAET1E, RAET1E-AS1, RAET1G, RAET1K, RAET1L, RAF1, RAF1P1, RAG1, RAG2, RAI1, RAI14, RALA, RALB, RALBP1, RALGAPA1, RALGAPA2, RALGAPB, RALGDS, RALGPS1, RALGPS2, RALY, RALYL, RAMAC, RAMACL,
RAMP1, RAMP2, RAN, RANBP1, RANBP10, RANBP17, RANBP2, RANBP3, RANBP3-DT, RANBP6, RANBP9, RANGAP1, RANGRF, RAP1A, RAP1B, RAP1GAP2, RAP1GAP2-AS1, RAP2A, RAP2B, RAP2C, RAP2C-AS1, RAPGEF1, RAPGEF2, RAPGEF3, RAPGEF4,
RAPGEF4-AS1, RAPGEF5, RAPGEF6, RAPGEFL1, RAPH1, RAPSN, RARA, RARB, RARG, RARRES1, RARS1, RARS2, RASA1, RASA2, RASA3, RASAL1, RASAL2, RASAL2-AS1, RASAL3, RASD1, RASGEF1B, RASGEF1C, RASGRF1, RASGRF2, RASGRP1
